Gene set: purine deoxyribonucleotide catabolic process
Species: Homo sapiens
Database: Harmonizome dataset GO Biological Process Annotations 2015
Description: The chemical reactions and pathways resulting in the breakdown of purine deoxyribonucleotide, a compound consisting of deoxyribonucleoside (a purine base linked to a deoxyribose sugar) esterified with a phosphate group at either the 3' or 5'-hydroxyl group of the sugar. (Gene Ontology, GO_0009155)
Link: http://amigo.geneontology.org/amigo/term/GO:0009155
Set type: biological process

Genes (9):
NUDT18, NUDT16, MUTYH, MPG, OGG1, SAMHD1, NUDT1, NUDT15, ADA
